Organism: Homo sapiens
Source: Probes & Drugs

Targets (10):
- ABL1 (ABL proto-oncogene 1, non-receptor tyrosine kinase): biochemical pActivity 5.27
- CSF1R (colony stimulating factor 1 receptor): biochemical pActivity 7.0
- FGFR1 (fibroblast growth factor receptor 1): biochemical pActivity 5.29
- FLT1 (fms related receptor tyrosine kinase 1): biochemical pActivity 6.89
- FLT4 (fms related receptor tyrosine kinase 4): biochemical pActivity 7.28
- IGF1R (insulin like growth factor 1 receptor): biochemical pActivity 4.19
- KDR (kinase insert domain receptor): biochemical pActivity 8.05; cellular pActivity 8.94
- KIT (KIT proto-oncogene, receptor tyrosine kinase): biochemical pActivity 6.98
- PDGFRB (platelet derived growth factor receptor beta): biochemical pActivity 6.45
- TEK (TEK receptor tyrosine kinase): biochemical pActivity 5.17

Compound: CHEMBL347537
